microRNA set: respiratory system process (GO:0003016)
Species: Mus musculus
Database: miEAA, GO Annotations indirect mature

microRNAs (30):
mmu-miR-1197-3p mmu-miR-15a-5p mmu-miR-1950 mmu-miR-22-3p mmu-miR-223-3p mmu-miR-301b-3p mmu-miR-3071-5p mmu-miR-31-5p mmu-miR-3101-5p mmu-miR-329-3p mmu-miR-340-5p mmu-miR-344d-3p mmu-miR-344e-3p mmu-miR-362-3p mmu-miR-377-3p mmu-miR-410-3p mmu-miR-451a mmu-miR-466f-3p mmu-miR-466i-3p mmu-miR-466m-3p mmu-miR-466o-3p mmu-miR-466q mmu-miR-467f mmu-miR-5110 mmu-miR-590-3p
mmu-miR-669c-3p mmu-miR-669e-3p mmu-miR-758-3p mmu-miR-7b-5p mmu-miR-881-3p
